# Rmi2

Organism: Mus musculus
Source: miEAA, miRTarBase mature

microRNAs (44):
- mmu-miR-10a-5p
- mmu-miR-10b-5p
- mmu-miR-1195
- mmu-miR-1199-5p
- mmu-miR-129-1-3p
- mmu-miR-129-2-3p
- mmu-miR-151-3p
- mmu-miR-1896
- mmu-miR-298-5p
- mmu-miR-3064-5p
- mmu-miR-3065-5p
- mmu-miR-3082-5p
- mmu-miR-3084-3p
- mmu-miR-3085-3p
- mmu-miR-3089-5p
- mmu-miR-3097-3p
- mmu-miR-3102-5p
- mmu-miR-3109-3p
- mmu-miR-3110-5p
- mmu-miR-329-3p
- mmu-miR-339-5p
- mmu-miR-342-3p
- mmu-miR-3473d
- mmu-miR-362-3p
- mmu-miR-377-3p
- mmu-miR-3961
- mmu-miR-466f-3p
- mmu-miR-466q
- mmu-miR-467f
- mmu-miR-5101
- mmu-miR-5113
- mmu-miR-5125
- mmu-miR-5135
- mmu-miR-544-5p
- mmu-miR-546
- mmu-miR-5617-5p
- mmu-miR-6380
- mmu-miR-665-3p
- mmu-miR-669c-3p
- mmu-miR-674-5p
- mmu-miR-706
- mmu-miR-709
- mmu-miR-717
- mmu-miR-876-5p
